nicotinamide-nucleotide adenylyltransferase activity
Candida albicans SC5314, Gene Ontology annotations

Catalysis of the reaction: beta-nicotinamide D-ribonucleotide + ATP + H+ = diphosphate + NAD+.

Identifier: GO:0000309
Synonyms: ATP:nicotinamide-nucleotide adenylyltransferase activity
Parent terms: is a adenylyltransferase activity
Aspect: molecular function
Evidence codes: IBA biological aspect of ancestor; ISA sequence alignment

Genes annotated directly (2):
- CAALFM_CR00350WA (nicotinamide-nucleotide adenylyltransferase): enables, ISA PMID:17425674; IBA
- CAALFM_C113270WA (nicotinamide-nucleotide adenylyltransferase): enables, IBA
